Organism: Mus musculus
Source: miEAA, GO Annotations indirect mature

microRNAs (61):
mmu-miR-1192 mmu-miR-124-3p mmu-miR-125a-3p mmu-miR-129-5p mmu-miR-136-5p mmu-miR-143-5p mmu-miR-149-5p mmu-miR-150-5p mmu-miR-155-5p mmu-miR-15a-5p mmu-miR-15b-5p mmu-miR-16-5p mmu-miR-181a-5p mmu-miR-182-5p mmu-miR-1894-5p mmu-miR-1907 mmu-miR-195a-5p mmu-miR-200a-3p mmu-miR-200b-3p mmu-miR-205-5p mmu-miR-208a-5p mmu-miR-21a-3p mmu-miR-26a-5p mmu-miR-29a-3p mmu-miR-29b-3p
mmu-miR-29c-3p mmu-miR-301b-3p mmu-miR-3078-5p mmu-miR-30e-5p mmu-miR-31-5p mmu-miR-320-3p mmu-miR-322-5p mmu-miR-324-3p mmu-miR-329-3p mmu-miR-344-3p mmu-miR-3473d mmu-miR-362-3p mmu-miR-362-5p mmu-miR-425-5p mmu-miR-466a-3p mmu-miR-466d-3p mmu-miR-466f-3p mmu-miR-466m-3p mmu-miR-466o-3p mmu-miR-466q mmu-miR-467f mmu-miR-495-3p mmu-miR-497a-5p mmu-miR-5127 mmu-miR-532-3p
mmu-miR-541-5p mmu-miR-669c-3p mmu-miR-669f-3p mmu-miR-674-5p mmu-miR-709 mmu-miR-758-3p mmu-miR-7a-1-3p mmu-miR-7a-2-3p mmu-miR-7b-5p mmu-miR-9-5p mmu-miR-96-5p

microRNA set: dynein complex binding (GO:0070840)
